Organism: Rattus norvegicus
Source: miEAA, GO Annotations indirect mature

microRNAs (6):
- rno-miR-10b-5p
- rno-miR-206-3p
- rno-let-7d-5p
- rno-miR-376b-5p
- rno-miR-124-3p
- rno-miR-134-5p

microRNA set: response to light intensity (GO:0009642)
